# mesothoracic tracheal pit

Organism: Drosophila melanogaster
Source: Alliance of Genome Resources curated wild-type expression

Tracheal pit of the second thoracic segment of the embryo. During stages 14-15, the pit fuses with special cells of the prothorax to give rise to the anterior spiracle.

Genes expressed here (1):
- unpg (unplugged): (embryonic stage 13, immunohistochemistry) PMID:8582298; (embryonic stage 13, RNA in situ) PMID:8582298; 2 more

Identifier: FBbt:00000199
Synonyms: tracheal pit 1
Parent terms: is a mesothoracic tracheal primordium; is a tracheal pit
